Gene set: DNAJB5-DT
Species: Homo sapiens
Database: Enrichr library lncHUB lncRNA Co-Expression
Set type: genes whose expression correlates most with the named gene across public RNA-seq samples
Resource: https://amp.pharm.mssm.edu/lnchub/

Genes (100):
SLC5A10, SLC17A4, ANGPTL4, COXFA4L2, GAL3ST1, USP17L11, HINT2, NDUFA3, USP17L17, SLC37A4, FBXO17, NDUFA2, DHRS4L2, BRICD5, NOL3, CLEC18C, CUBN, GPR4, SLC22A11, KHK, PLAC8L1, ENPEP, NRIP2, ACSM2B, SLC22A5,
CATSPER3, GADD45GIP1, EXOC3L1, NDUFB1, HCFC1R1, APBB3, CDK18, USP17L15, AGXT2, HSF4, NOTCH4, CCDC150, CES4A, LIME1, PHPT1, NQO2, MRPL55, NPHP3-ACAD11, RBP5, HMGN3, NPIPA3, SLC6A13, SLC28A1, TMEM88, MYL5,
METTL26, SPAG4, PET100, ADSS1, OR1E2, ACAD11, SLC6A3, LIN37, ATP5F1D, NPIPA8, USHBP1, GGCX, NPIPA2, NAT8, OR2AE1, USP17L24, SEMA5B, MXD3, TAL2, EDF1, BHMT2, KRABD3, NPIPA7, RAB24, SLC5A9,
CES3, NPIPA5, HPCAL1, ASPA, GALNT14, SLC47A1, SLC25A28, CMBL, EGLN3, COL23A1, CCDC107, USP17L20, CLEC18B, DOC2A, CLEC18A, TMEM37, CYP2J2, PHKA2, BNIP3, BBOX1, SLC23A3, ISOC2, CGREF1, EMC9, PLIN2
